GO term: wound healing involved in inflammatory response
Species: Bos taurus
Database: Gene Ontology annotations
Description: The series of events that restore integrity to damaged tissue that contribute to an inflammatory response.
Identifier: GO:0002246
Parent terms: is a wound healing; part of inflammatory response to wounding
Child terms with annotated genes: connective tissue replacement involved in inflammatory response wound healing (2)
Aspect: biological process
Evidence codes: IEA electronic annotation

Genes annotated directly (1):
- HMOX1 (heme oxygenase 1): involved in, IEA

Further genes annotated to more specific terms (2):
F2R, HIF1A
